Organism: Canis lupus familiaris
Source: Gene Ontology annotations
Aspect: biological process
Evidence codes: IBA biological aspect of ancestor; IEA electronic annotation

Genes annotated directly (2):
- RNF135 (ring finger protein 135): involved in, IBA; IEA
- SAMHD1 (SAM and HD domain containing deoxynucleoside triphosphate triphosphohydrolase 1): involved in, IBA; IEA

Genes annotated directly: involved in, IEA (12):
APOE, APPL1, APPL2, DHX58, FGR, IFI35, LGALS9, N4BP1, NFE2L2, NLRC3, NMI, TKFC

Genes annotated directly: involved in, IBA (5):
- A0A8I3P5B9
- CD300E (CD300e molecule)
- LOC100686047 (protein CD300H-like)
- LOC609800 (CMRF35-like molecule 6)
- PTPN22 (protein tyrosine phosphatase non-receptor type 22)

Further genes annotated to more specific terms (251):
A0A8I3PNS2, A0A8I3PXC6, A2M, AARS2, ABHD17A, ABHD8, ACOD1, ADCY7, AKIRIN2, ALPK1, ANKRD17, AP3B1, ARRB2, ATG12, ATG5, BANF1, BCL10, BPIFB1, BTK, CACTIN, CADM1, CALHM6, CARD8, CD14, CD160,
CD226, CD36, CDC37, CFP, CGAS, CHUK, CLPB, CNOT7, CPT1A, CPTP, CRTAM, DCST1, DDX39A, DHX33, DHX35, DRD2, DTX4, ECSIT, EGFR, ERBIN, EREG, F2RL1, FADD, FAM120A, FBXL2,
FFAR2, FPR2, GFI1, GPATCH3, GPR108, GPS2, GRAMD4, HAVCR2, HERC5, HMGB1, HMGB2, HSP90AA1, IFIH1, IKBKE, IL12A, IL12B, IL21, INAVA, INPP5D, INS, IPO5, IRAK1, IRAK2, IRF1, IRF3,
ISG15, ITCH, KAT2A, KCNK13, KLRB1, KLRD1, KLRK1, LACC1, LAMP1, LATS1, LATS2, LBP, LEP, LGR4, LOC100683252, LOC119866326, LRCH4, LRRC19, LRTM1, LTF, LY96, LYPLAL1, MAPKAPK2, MAPKAPK3, MARCHF5,
MARK4, MAVS, MEFV, METTL3, MFHAS1, MIF, MNDA, MSR1, MYD88, MYO1F, NAGK, NCR3, NECTIN2, NEK7, NFKBIA, NFKBIL1, NFKBIZ, NLRC5, NLRP1, NLRP10, NLRP6, NLRX1, NOD1, NOD2, NOP53,
NPLOC4, NR1D1, NR1H4, OAS1, OAS3, OGT, OR6A2, OTOP1, OTUD4, PARP1, PARP14, PARP9, PDPK1, PELI2, PHB1, PIK3AP1, PIKFYVE, PLCG2, PLD3, PLD4, PLSCR1, POLR3B, POLR3C, POLR3D, POLR3F,
PPP2CA, PPT1, PRKCE, PRKD1, PRMT5, PSPC1, PTPRS, PUM2, PVR, PYCARD, RAB11FIP2, RALB, RASGRP1, RASGRP4, RBM14, RELA, RIOK3, RIPK2, RNF125, RNF144A, RNF39, RPS6KA3, RSAD2, RTN4, S100A14,
SARM1, SEC14L1, SERPING1, SIN3A, SIRAL1, SLC46A2, SMAD6, SMPDL3A, SMPDL3B, SMURF1, SPI1, SPSB3, STAT2, SUSD4, SYK, TAB1, TARBP2, TAX1BP1, TBK1, TGFB1, TICAM1, TICAM2, TIFA, TIFAB, TIGIT,
TIRAP, TLR1, TLR2, TLR3, TLR4, TLR5, TLR7, TLR8, TLR9, TNFAIP3, TNIP2, TOMM70, TRAF3IP3, TRAFD1, TREM2, TREX1, TRIL, TRIM10, TRIM11, TRIM21, TRIM25, TRIM3, TRIM32, TRIM41, TRIM56,
TRIM6, TRIM62, TRIM65, TSPAN6, TTLL12, TXK, UBE2K, UFD1, UNC93B1, USP15, USP38, USP50, VSIG4, WDFY1, WNT5A, XRCC5, XRCC6, ZBP1, ZCCHC3, ZDHHC12, ZDHHC3, ZDHHC4, ZDHHC5, ZDHHC9, ZNFX1,
ZNRF1

GO term: regulation of innate immune response
Any process that modulates the frequency, rate or extent of the innate immune response, the organism's first line of defense against infection.
Identifier: GO:0045088
Parent terms: is a regulation of response to biotic stimulus; is a regulation of defense response; is a regulation of response to external stimulus; is a regulation of immune response
Regulates: regulates innate immune response
Child terms with annotated genes: regulation of complement activation, lectin pathway (2); regulation of natural killer cell mediated immunity (27); regulation of complement activation, alternative pathway (3); positive regulation of innate immune response (169); negative regulation of innate immune response (42); regulation of respiratory burst involved in inflammatory response (2); regulation of response to type II interferon (6); regulation of type I interferon-mediated signaling pathway (21); regulation of pattern recognition receptor signaling pathway (118); regulation of antifungal innate immune response (3)
